Organism: Mus musculus
Source: MSigDB 2026.2.Mm, Mammalian Phenotype Ontology

Members (12):
- Antxr1 (anthrax toxin receptor 1)
- Bcl11b (B cell leukemia/lymphoma 11B)
- Chuk (conserved helix-loop-helix ubiquitous kinase)
- Edar (ectodysplasin-A receptor)
- Enam (enamelin)
- Irx1 (Iroquois homeobox 1)
- Ltbp3 (latent transforming growth factor beta binding protein 3)
- Msx2 (msh homeobox 2)
- Runx2 (runt related transcription factor 2)
- Sostdc1 (sclerostin domain containing 1)
- Sp6 (trans-acting transcription factor 6)
- Tnn (tenascin N)

Gene list: MP_ABNORMAL_ENAMEL_ORGAN_MORPHOLOGY
any structural anomaly of the circumscribed mass of ectodermal cells which bud off from the dental lamina; it becomes cup-shaped and develops on its internal face the ameloblast layer of cells that produces the enamel cap of a developing tooth
Exact source: MP:0010747
